Organism: Mus musculus
Source: Gene Ontology annotations
Aspect: biological process
Evidence codes: IBA biological aspect of ancestor; IEA electronic annotation; IGI genetic interaction; IMP mutant phenotype; ISO sequence orthology; ISS sequence or structural similarity

Genes annotated directly (7):
- Ticam2 (TIR domain containing adaptor molecule 2): involved in, IEA; IBA
- Cd300lf (CD300 molecule like family member F): involved in, ISS; ISO
- Cd274 (CD274 antigen): involved in, IEA; ISO
- Tlr6 (toll-like receptor 6): involved in, IGI with Tlr4 (occurs in macrophage; positively regulates leukocyte activation involved in inflammatory response; part of cellular response to low-density lipoprotein particle stimulus) PMID:20037584
- Irf3 (interferon regulatory factor 3): involved in, ISS; IEA; ISO
- Ticam1 (TIR domain containing adaptor molecule 1): involved in, IMP (occurs in macrophage; causally upstream of regulation of autophagy) PMID:17658277; IEA; IBA; ISO
- Tlr4 (toll-like receptor 4): involved in, IGI with Tlr6 (occurs in macrophage; positively regulates leukocyte activation involved in inflammatory response; part of cellular response to low-density lipoprotein particle stimulus) PMID:20037584

GO term: TRIF-dependent toll-like receptor signaling pathway
The series of molecular signals initiated by a ligand binding to a toll-like receptor where the TRIF adaptor mediates transduction of the signal. Toll-like receptors directly bind pattern motifs from a variety of microbial sources to initiate an innate immune response.
Identifier: GO:0035666
Synonyms: Toll/IL-1 receptor (TIR) domain-containing adaptor-dependent TLR signaling pathway; TRIF-dependent TLR signaling pathway; TRIF-dependent toll-like receptor signalling pathway
Parent terms: is a MyD88-independent toll-like receptor signaling pathway
